cytoplasmic side of lysosomal membrane
Drosophila melanogaster, Gene Ontology annotations

The leaflet of the lysosomal membrane that faces the cytoplasm, including any protein embedded in, attached to, or peripherally associated with it.

Identifier: GO:0098574
Synonyms: external leaflet of lysosomal membrane; external side of lysosomal membrane
Parent terms: is a cytoplasmic side of membrane; part of lysosomal membrane
Aspect: cellular component
Evidence codes: IBA biological aspect of ancestor; IDA direct assay; NAS non-traceable author statement

Genes annotated directly (9):
- Arl8 (ADP ribosylation factor-like 8): located in, IDA PMID:16537643
- BORCS7 (BLOC-1 related complex subunit 7): located in, NAS PMID:30590083
- CG32590 (uncharacterized protein): located in, NAS PMID:30590083
- CG10681 (uncharacterized protein): located in, NAS PMID:30590083
- BORCS6 (BLOC-1 related complex subunit 6): located in, NAS PMID:30590083
- Blos2 (Biogenesis of lysosome-related organelles complex 1, subunit 2): located in, NAS PMID:30590083
- Snapin (SNAP associated protein): located in, NAS PMID:30590083
- BORCS5 (BLOC-1 related complex subunit 5): is active in, IBA | located in, NAS PMID:30590083
- Blos1 (Biogenesis of lysosome-related organelles complex 1, subunit 1): located in, NAS PMID:30590083

Complexes and other annotated entities (1):
- BORC complex: located in, NAS PMID:30590083
